Organism: Homo sapiens
Source: Enrichr library DepMap CRISPR GeneDependency CellLines 2023
Set type: genes whose CRISPR knockout reduces the fitness of a cancer cell line
Resource: https://depmap.org/

Genes (164):
GLI1, STAMBP, VPS52, TIMM17A, TMEM230, SMARCA4, FIMP1, WDR36, PC, SLC2A1, P2RY6, SPNS1, VPS53, HK2, HYDIN, LAT, SBK1, SPRR1B, RPL6, FRG2C, ZFX, UBA5, SFR1, WDR70, RPSA,
AIFM1, H2BC3, RPL13A, KRTAP5-3, NME2, NONO, NCOA4, TLN1, ADAM11, YPEL3, MCM8, TRIR, CCDC137, EXOC4, LCE2D, STAC3, NACA2, RNF168, TEN1, OR4C46, FCGR1A, FKBP9, LEMD2, INHBE, BMPR1A,
PRB2, TNPO1, OR1E2, IREB2, ITGB1, BRCA2, ARMC5, KRTAP21-1, ENO1, LCE1F, PSG2, RPS10, MCM9, FAM50A, GMNN, PNKP, RRN3, CD19, MT1F, NFATC2IP, NDE1, SFTA2, CPAMD8, USP32, GGT1,
RAB6A, RPL36A, RPL23A, UFL1, FLII, VPS54, MT2A, INTS4, KAT2A, QPRT, KLF5, TOX4, METTL1, KRT31, HAPLN2, KRTAP10-9, SLC25A5, RPS2, KRABD5, NFYA, COX6A2, TMSB10, OR10A4, CXCL2, FAF2,
LCE2C, ARHGEF7, RPL21, RPL35A, RTRAF, BRAP, C16orf54, HAPSTR1, VPS45, YWHAZ, EAF1, RPL15, BARD1, CYP27B1, AVPR1A, TRIM72, MED10, NSMCE1, SLC39A10, TSGA10IP, AQP7, OR1D5, NAA35, UBIAD1, H2AC7,
POLR1G, AGAP2, NSMCE2, PYDC1, RNF40, EEF1A1, UFC1, SMG1, IDH3A, GPI, BET1, RGP1, UBA6, GOLGA6L6, FOSL1, RPL7L1, MPRIP, PRR14, UBB, SLC25A28, SCYL1, CXXC1, KIF22, CCDC51, PALB2,
ZNF593, UBE2G2, SNRPD3, SUMO2, LRRC37A2, MYL11, SPRR1A, CSH2, ICE2, GOLGA8R, CD2BP2, WDR73, UFM1, ARHGAP9

Gene list: KYSE-520
